Set: intermediate stratum of CoPL
Species: Mus musculus
Database: Enrichr library Allen Brain Atlas
Set type: genes expressed above or below the brain average in a brain structure
Resource: http://www.brain-map.org/

Up-regulated or higher (301):
Lct, Nos2, Psd4, Stk32b, St18, Serpina10, Wscd1, Pax3, Cdhr4, Plb1, Slc25a34, Epha7, Gprc5a, Tst, Grin3a, Ciita, Snapc2, Glp1r, Ywhag, Gpc4, Slc25a42, Tex13b, C19ORF18, ZNF226, Itga4,
Ptpn11, Srek1, Il10, Cdc7, Nsun7, Rfx6, Scgn, Gpha2, Nr2c2, Cdh24, Tm4sf1, Kif13a, Prss41, REG1B, Id3, Samd11, ZNF175, Slc26a5, Myo15a, Serpini2, Pate2, Myh7, Vamp1, Ltbp3, Atxn1,
Prdm5, Spock3, Abcc4, Spo11, Dsp, Chrna3, C11ORF91, Crlf1, Mab21l1, Kcnh8, She, Dpp4, Rpl27, Sla2, Sars2, Ghrl, Trpc6, Irx2, Onecut1, Krt81, Galnt14, Cyth3, Cygb, Gjd3, Cachd1,
Ybey, Arid1b, Slc25a43, Rln1, Nlrc5, Mettl15, Ubqln2, Colec10, Slc25a15, Fcrl1, ZNF23, Fhad1, ZNF566, Odad2, Gpr55, Wwtr1, Nudt13, Pde6c, Trim55, Naglu, Esrrb, ZNF606, Aknad1, Mcm6, Grin2d,
Glra3, Bcl10, Crebzf, Pde6b, Acss1, Col15a1, Ttn, Pik3r6, Wipi1, Nova1, Pdcd1lg2, Ndufs3, Lrrtm4, Ttll10, Igbp1, Prc1, Ffar3, Ghrh, Rbm6, Invs, Carmil1, Plin1, Ttpa, Dip2c, Plau,
Bbs10, Or2b11, Ccbe1, CCDC169-SOHLH2, Tceanc, C2ORF81, Btn2a2, Htr4, C1ORF189, Ppp1r11, Tcf7l2, Cxcl5, Lefty2, Il33, Cul4b, Map4k2, Renbp, Krtdap, Hp, Rfwd3, Adra2b, Nell1, Acmsd, Lrrc3b, Dsg4,
Pds5a, Tmem107, Nbas, Ift122, Heatr5a, Marchf11, Ranbp6, Gtsf1, Uap1l1, Lyg2, C4ORF47, Psmc3, Rxrg, Gfra4, Ntng1, Cdc23, Apold1, Fgf21, Krt5, Sys1, Pikfyve, Slc5a12, Gpr160, Agxt2, ZNF726,
Or6n1, Scrt2, Zfp560, Dpt, Or10a2, Tanc1, Pef1, C4ORF46, Ntaq1, Ddx41, Glis3, Stxbp6, H2ac15, Bend6, Slc15a4, Pigh, Trit1, Efcab7, Gpbp1, Zfpm2, Slc67a1, Slc7a11, Ttc4, Pcgf5, Ddx31,
Sstr1, Drd3, Tdo2, Aldh5a1, ZNF205, B3gat3, Bpifa3, Vps45, Shprh, Plcl1, Slc26a1, Tnc, Rab11a, St3gal6, Slco4c1, Pkib, Rhbg, Mthfd1, ZNF799, Mthfsd, Spink1, Mfsd1, Pcdh7, Lsg1, Ppp1r27,
C11ORF88, Nr2e3, Tbc1d21, Pitx2, Rassf1, Sema6a, Pigl, Nfkb2, Papln, Tlr9, Col16a1, Retsat, Csrp1, Sp1, Fxyd3, Ppp1r3b, Rasl10a, F2rl2, Chordc1, Prss45, Cd2, C9ORF9, Or1n2, Lrr1, Adamts3,
Ring1, Gpr35, Zfp467, Slc4a7, Adh4, Clcf1, Cyp7b1, Spef2, Laptm5, Zkscan17, Btbd16, Tmprss3, Nxt2, Ripk4, Oplah, Cbln2, Slc24a1, Gstcd, Dnai3, Ubqlnl, Sipa1l2, Zbtb10, Rfx7, Mageb5, Ephb1,
Cfh, Aldh1l1, Tbc1d22a, Npr2, Nrip2, Rnase11, Pcdh18, Slc13a2, Rpl24, Cd83, Arsj, Ugdh, Ppie, Clvs2, Lyst, Epha8, Mzt1, Tnf, Ccdc82, Ush2a, Dnaaf19, C14ORF180, Elp1, Ttc16, Vgll2,
Irf6

Down-regulated or lower (300):
Btla, Sdcbp2, Cfap263, Hoxa7, Mrps23, Vpreb3, Ptprt, Rab3b, Fgf15, Trmt6, Foxd4, Cldn16, Osgin1, C8ORF4, Rpp21, Tmem240, Nfu1, Brpf3, Gpam, Hao1, Ppp1r3g, C19ORF10, Fam178b, Adm, Pgd,
Rcc1l, Dcbld1, Cd320, Dhh, Vps72, Ttll12, Zfp750, Mmp11, Rgs11, Col7a1, Nlrc3, Acsm3, Tbxas1, Otol1, Dctd, Bag2, Dera, Tex22, Fgd2, Lrrc8a, Aimp2, Fdft1, Ptgr2, Cdk5, Ppm1d,
Dscam, ZNF446, Mcrs1, Parp14, Tmem101, Gabra6, Nxnl2, Zc3hc1, Vangl2, Sh3bp5l, Ints9, Hsf2, Pcmtd1, Adh7, Rfc3, Fbn2, Sync, Cep70, Tspan31, Nipsnap3a, Creb3l3, Phpt1, Hyal3, Uck2, Rnf222,
Aldh1l2, Akap3, Foxa3, Kcnk13, Anxa7, Abhd5, Jmjd4, Ccdc83, OR11L1, Ldoc1, Nuf2, Zfp42, Jaml, Ntsr1, Fndc3b, Sla, Rspo3, Nab2, Bcorl1, Niban1, Lrrc14, Gmds, Cep350, Terf1, Mrgpre,
C1ORF85, Tnfrsf8, Cpxcr1, Dkkl1, Crybb1, Aoah, Fam124a, Arf6, Tmem168, Bcl7c, Krtcap2, Dhrs11, Pdzk1ip1, S100a10, Ccl22, Fbxo8, Cthrc1, Slc68a1, Parp3, Ncapg, Atp6v1b1, Mepe, Metrnl, Timd4, Eps8l3,
Zdhhc13, Tmem117, Cenpq, SULT1C3, Stn1, Msgn1, Cdcp2, Zfp691, Negr1, Dhcr7, Slamf7, Myo1c, Mylpf, Hpcal1, Htr6, Gask1a, Cenph, Cxcl16, Pafah2, Aspdh, Muc13, Tox3, C3ORF38, Cpne2, Guca1b,
Oprd1, Il2rb, Clic5, Cfap68, Crh, Tmub1, Nras, Rnf115, Ankrd35, Pigm, C1ORF68, Acadsb, Tlr1, Xirp1, Marco, Clptm1l, Kcnq4, Cntd1, Tead4, Slc27a3, Bmp6, Htr3b, Nuak1, Xdh, Fgf6,
Tmem237, Abhd2, Hps1, Fuca2, Gins4, Ube2f, Mzf1, Coq8b, Isx, Fam149b, Paics, Ap3s2, Pipox, Hexd, Epx, Crhr2, Mmp3, Larp1, Wnt4, B3gnt8, C2ORF72, Gnmt, Snrnp27, Unc119b, Arhgap25,
Glce, Igf2bp3, C9ORF131, Pex5, Mpped2, Tbl1x, Atg4a, F9, Lck, Slc41a3, Kmt5c, P4ha2, Ccl2, Mrps12, Acads, Arpc2, Tssk3, Tap2, Mucl3, Ctdspl, Ccdc70, Hivep3, Nfil3, Pcdha6, Fbp2,
Tm6sf1, Bche, Gpn2, Yap1, Bid, Hpgds, Rgs1, Tle6, Inhbc, Rassf7, Pgm2, Slc28a2, Lyzl1, Nlrp10, TAS2R7, Agrp, Scrn2, Erlin2, Cep152, Acot8, Plbd1, Pla2g2c, Xkr7, Iapp, Prdx4,
Gsdma, Dlx1, C1galt1, C1ORF35, Tipin, Chrm4, Btn1a1, Slc25a20, Acsl4, Cdx2, Gfus, Kcnv1, S100a5, Kif12, Ankmy2, Col24a1, Zcchc4, Rbm44, Shh, Nsmce1, Atp6v0a4, Uso1, Trim27, Tex261, Slc46a1,
Tcl1, Homer2, Plce1, Ccr9, Kmo, Hspb2, Nbeal2, Crp, Cpap, Cldn6, Il7, Srbd1, Kcne2, Msln, Fam76b, Zranb3, Srsf11, Pigk, MS4A6A, F2, Or13a1, Snrnp25, Slc45a2, Txn1, Adam2
